GW9508
Homo sapiens, Probes & Drugs

Targets (6):
- FBXO3 (F-box protein 3): biochemical pActivity 4.8
- FFAR1 (free fatty acid receptor 1): partial agonist; biochemical pActivity 7.3; cellular pActivity 7.08
- FFAR4 (free fatty acid receptor 4): partial agonist; biochemical pActivity 5.46; cellular pActivity 5.5
- GNA15 (G protein subunit alpha 15): cellular pActivity 7.32
- PTGER3 (prostaglandin E receptor 3): biochemical pActivity 6.4
- RORC (RAR related orphan receptor C): biochemical pActivity 4.8
